# parallel actin filament bundle assembly

Organism: Mus musculus
Source: Gene Ontology annotations
Aspect: biological process
Evidence codes: IDA direct assay; IEA electronic annotation; ISO sequence orthology

Assembly of actin filament bundles in which the filaments are tightly packed (approximately 10-20 nm apart) and oriented with the same polarity.

Genes annotated directly (4):
- Ush1c (USH1 protein network component harmonin): acts upstream of or within, IDA PMID:12485990
- Fscn1 (fascin actin-bundling protein 1): involved in, IEA; ISO
- Aif1 (allograft inflammatory factor 1): involved in, IDA PMID:11500035
- Espn (espin): acts upstream of or within, IDA PMID:10588661

Further genes annotated to more specific terms (4):
Fmn1, Spire1, Spire2, Fmn2

Identifier: GO:0030046
Parent terms: is a actin filament bundle assembly
Child terms with annotated genes: microvillar actin bundle assembly (1); formin-nucleated actin cable assembly (4)
